ischemic colitis
Mus musculus, Alliance of Genome Resources disease annotations

A colitis caused_by inadequate blood supply to the colon.

Identifier: DOID:0060181
Parent terms: is a colitis; is a vascular disease
Evidence codes: IEA electronic annotation

Associated genes (2):
- Serpine1 (serine (or cysteine) peptidase inhibitor, clade E, member 1): implicated via orthology, IEA based on SERPINE1 (Hsa)
- Vegfa (vascular endothelial growth factor A): marker via orthology, IEA based on VEGFA (Hsa)
